Regulator: BMI1 (BMI1 proto-oncogene, polycomb ring finger)
Species: Homo sapiens
Database: RegNetwork

Targets (15):
- BMI1 (BMI1 proto-oncogene, polycomb ring finger)
- CBX8 (chromobox 8)
- CEP126 (centrosomal protein 126)
- E2F6 (E2F transcription factor 6)
- IMMT (inner membrane mitochondrial protein)
- KAT5 (lysine acetyltransferase 5)
- KMT2A (lysine methyltransferase 2A)
- LRIF1 (ligand dependent nuclear receptor interacting factor 1)
- PHC1 (polyhomeotic homolog 1)
- PHC2 (polyhomeotic homolog 2)
- PTN (pleiotrophin)
- RING1 (ring finger protein 1)
- RNF2 (ring finger protein 2)
- TERT (telomerase reverse transcriptase)
- ZBTB16 (zinc finger and BTB domain containing 16)
